Organism: Homo sapiens
Source: ChEA3 tissue library, breast
Content: genes co-expressed with the factor in samples of this tissue

Co-expressed genes (300):
LTBP3, NCOR2, PIP5K1C, WDR81, SCAP, ZNF865, POLRMT, AHDC1, SIX5, WDTC1, TNRC18, NISCH, PKD1, INTS1, FZR1, PTPN23, PLEKHM2, SUN2, RP11-958N24.1, MEGF8, ATN1, PRR12, MAP3K6, TLE2, RP11-1212A22.1,
ARHGEF17, CAMTA2, NCKAP5L, NFIC, AGRN, LZTS2, LTBP4, PKD1P1, MAP1S, TUBGCP6, CBX7, TMEM259, ARID5A, ZDHHC1, SYMPK, DCHS1, WDR6, NEURL4, SCAF1, TECPR1, PKD1P6, ARHGEF10L, PPP1R12C, MAP3K11, MAU2,
SKI, SBNO2, MIB2, NOTCH3, FKBP8, BTBD2, PHRF1, FHIP2B, PLEKHA4, MED16, CEP170B, LAMB2, HDAC5, ZC3H7B, HDAC7, SORBS3, KMT2B, CAPN10, PLEKHH3, SPPL2B, ZDHHC8, RERE, LMF2, MED25, FLYWCH1,
ABHD17A, TBKBP1, OBSL1, TSC2, SNAPC4, GRAMD1A, RNF31, HSPG2, LTBP2, MINK1, CABIN1, TNK2, COL18A1, NUCB1, TYK2, PLD3, TNS2, RUSC2, GLIS2, PLXNB2, WDR24, CLCN7, IRF2BP1, SLC12A4, DGCR2,
SLC27A1, USP19, KRABD3, ECE1, DMWD, EFS, SAMD4B, BICRA, ATG2A, MIER2, PTPRF, NUMA1, SCAMP4, ARMC5, LZTR1, SHC2, SF3A2, RALGDS, ZYX, LRP3, EML3, CTBP1, TAB1, RP11-514P8.6, ERF,
ADGRA2, TAF1C, ANAPC2, DGKQ, ZNF628, LIMS2, CX3CL1, ARHGEF40, CICP14, ARVCF, RHOT2, PALD1, MEGF6, PPAN-P2RY11, TEKTIP1, PLXNB1, GAK, DMPK, ZNF213, GAA, PIGQ, ZBTB47, ATP13A2, SYNPO, PAK4,
ARAP1, LAMA5, ENG, MAFK, ZNF358, RAB43, SGSM2, CASKIN2, SLC38A10, DHX34, RNPEPL1, USP20, BCAR1, AC255361.1, SELENON, STAT6, AGAP3, LRP5, SNRNP70, TESK1, DOCK6, INPP5E, LENG8, APBB1, PNPLA2,
FAAP100, PRAG1, SRF, STRN4, CAPN15, FIZ1, LRP10, FBRSL1, ZC3H3, MGRN1, SCRN2, STK25, VPS51, MIDN, RAPGEF1, CTIF, NOTCH4, RAB11B, ZBTB7B, MAN2C1, SLC39A13, DENND2B, AL513122.2, EPN1, RAI1,
TBC1D17, RASA4B, RAB3IL1, ZSCAN18, PACS2, MXD4, HDAC10, ATP13A1, SLC12A7, ZBTB4, ADAMTS10, FOXP4, FBXW5, RUSF1, MAP2K7, ZMIZ2, RASIP1, MED12, GNA11, PLD2, AL049829.1, ZNF316, PML, FASTK, BAHCC1,
RTEL1-TNFRSF6B, RP11-949J7.8, DGKZ, MAPK8IP3, DAB2IP, AMDHD2, WIZ, STAC2, TRIM8, D2HGDH, EMILIN1, HECTD3, PNPLA7, LRCH4, MYO15B, APBB3, H6PD, FES, CSNK1G2, FCGBP, BBS1, MYH11, OBSCN, SLC26A1, NACAD,
ZNF282, ADCY4, MROH1, PPARD, TNFRSF14, STAB1, FBXL14, ADGRL1, MAPKBP1, ZER1, AP5B1, JMJD7-PLA2G4B, TSPOAP1, SMG6, GPSM1, ABTB1, GHDC, FAM193B, TFE3, LMOD1, FRMD8, ZSWIM4, TOM1L2, ARSA, ZBTB22,
FBXO46, SGSH, TP53I13, DUSP8, ABCA7, ARHGAP33, ARHGEF1, EHMT2, TNXB, MYH9, PPP6R2, MYO1C, SSBP4, ABL1, CLASRP, TEAD3, LRP1, HSF1, ACAP3, CDC42EP1, TGFB1I1, ZC3H4, TBC1D10B, SRCAP, TMEM184B

Transcription factor: CIC (capicua transcriptional repressor)
